Organism: Homo sapiens
Source: Enrichr library Rare Diseases GeneRIF ARCHS4 Predictions
Set type: genes associated with a disease
Resource: https://www.ncbi.nlm.nih.gov/gene/about-generif

Genes (200):
ABL1, ACTN1, ADAM33, ADAM9, ADAMTS12, ADAMTS2, ADAMTSL1, ADGRA2, AFAP1, ALDH1L2, ANO6, ARSJ, ATP2B4, ATP8B2, B3GNT9, BDNF, BGN, BMP1, CALD1, CALHM5, CALU, CAPN2, CAV1, CAVIN1, CCDC80,
CCN1, CCN2, CCND1, CD151, CD248, CDH11, CEMIP, CHPF2, CITED2, CKAP4, CLIC4, CLMP, COL12A1, COL16A1, COL1A1, COL1A2, COL3A1, COL4A2, COL5A1, COL5A2, COL6A1, COL6A2, COL6A3, COL8A1, COPZ2,
CREB3L1, CRIM1, CTHRC1, CYB5R3, DAB2, DDR2, DKK3, EFEMP2, EHD2, ELN, EMILIN1, EVA1B, EVC, EXT1, FBLN1, FBLN2, FBLN5, FBN1, FGF2, FKBP10, FKBP9, FLNA, FN1, FOXC2, FRMD6,
FSTL1, GALNT10, GALNT5, GAS6, GNG12, GPC1, GPR176, GPX8, GREM1, HDLBP, HEG1, IGFBP3, IGFBP4, IGFBP6, ITGA11, ITGB1, ITGB5, ITGBL1, JCAD, KCNK2, KDELR3, KIRREL1, LAMA4, LAMB1, LAMB2,
LAMC1, LATS2, LAYN, LGALS1, LMO7, LOX, LOXL1, LOXL2, LPAR1, LRP1, LRRC32, LTBP1, LTBP2, MARCHF4, MARVELD1, MFGE8, MICAL2, MMP14, MMP2, MRC2, MRGPRF, MSRB3, MXRA8, MYH9, MYL9,
MYLK, MYO1C, MYOF, NDST1, NEK7, NFATC4, NGF, NIBAN2, NID1, NID2, NT5E, NTN4, OSMR, OXTR, P3H1, P3H3, PALM2AKAP2, PAMR1, PARVA, PCDHGA12, PCDHGB5, PCOLCE, PDCD1LG2, PDGFRB, PDLIM7,
PLOD1, PODN, POFUT2, PRRX1, PRRX2, PSG5, PTGS1, PTK7, PXDN, RAB11FIP5, RAI14, RCN3, RECK, RRAS, SCARF2, SEC24D, SEC61A1, SEPTIN11, SERPINH1, SH3BP4, SH3PXD2A, SHC1, SPARC, SPOCD1, SSC5D,
STC2, SYDE1, TAGLN, TEAD1, TGFB1I1, TGFBI, THBS1, THBS2, THY1, TIMP2, TLN1, TNFRSF11B, TPM2, TPM4, TRAM2, TUBB6, TWIST2, TWSG1, VASN, VCL, VEGFC, WDR1, WNT5A, WNT5B, ZNF469

Gene list: Familial platelet disorder with associated myeloid malignancy
